Organism: Saccharomyces cerevisiae S288C
Source: Saccharomyces Genome Database phenotype annotations

Genes whose perturbation gives this phenotype (1):
- YHL008C (uncharacterized protein): null, classical genetics PMID:18378800

Phenotype: chemical compound accumulation: decreased rate (chloride)
Parent terms: is a chemical compound accumulation: decreased rate
